Signaling by Insulin receptor
Rattus norvegicus, Reactome, Enrichment Map gene sets

Identifier: R-RNO-74752.1
Note: members projected from human orthologs

Genes (77):
Akt2 Atp6ap1 Atp6v0a1 Atp6v0a4 Atp6v0b Atp6v0c Atp6v0d1 Atp6v0d2 Atp6v0e1 Atp6v0e2 Atp6v1a Atp6v1b1 Atp6v1b2 Atp6v1c1 Atp6v1c2 Atp6v1d Atp6v1e1 Atp6v1e2 Atp6v1f Atp6v1g1 Atp6v1g2 Atp6v1g3 Atp6v1h Ctsd Fgf1
Fgf10 Fgf16 Fgf17 Fgf18 Fgf19 Fgf2 Fgf20 Fgf22 Fgf23 Fgf3 Fgf4 Fgf5 Fgf6 Fgf7 Fgf8 Fgf9 Fgfr1 Fgfr2 Fgfr3 Fgfr4 Flt3 Frs2 Gab1 Gab2 Grb10
Grb2 Ide Ins1 Insr Irs1 Irs2 Kl Klb Mapk1 Mapk3 Pde3b Pdpk1 Pik3c3 Pik3ca Pik3cb Pik3r1 Pik3r2 Pik3r4 Ptpn1 Ptpn11 Ptprf Shc1 Sos1 Tcirg1 Them4
Tlr9 Trib3
